GO term: antimonite transmembrane transporter activity
Species: Candida albicans SC5314
Database: Gene Ontology annotations
Description: Enables the transfer of antimonite from one side of a membrane to the other.
Identifier: GO:0015104
Parent terms: is a transmembrane transporter activity
Aspect: molecular function
Evidence codes: IBA biological aspect of ancestor

Genes annotated directly (1):
- ARR3 (Arr3p): enables, IBA
